Organism: Homo sapiens
Source: Gene Ontology annotations
Aspect: biological process
Evidence codes: IEA electronic annotation; ISS sequence or structural similarity

Genes annotated directly (3):
- STX1A (syntaxin 1A): involved in, ISS; IEA
- KCNB1 (potassium voltage-gated channel subfamily B member 1): involved in, ISS; IEA
- GRK2 (G protein-coupled receptor kinase 2): involved in, ISS

Further genes annotated to more specific terms (8):
CARTPT, CHRNB2, CXCL12, GDNF, GRM5, OPRK1, OXT, SYT1

GO term: positive regulation of catecholamine secretion
Any process that activates or increases the frequency, rate or extent of the regulated release of a catecholamine.
Identifier: GO:0033605
Synonyms: up regulation of catecholamine secretion; up-regulation of catecholamine secretion; upregulation of catecholamine secretion
Parent terms: is a regulation of catecholamine secretion; is a positive regulation of amine transport; is a positive regulation of secretion by cell
Regulates: positively regulates catecholamine secretion
Child terms with annotated genes: positive regulation of norepinephrine secretion (3); positive regulation of epinephrine secretion (1); positive regulation of dopamine secretion (6)
